Gene list: GOCC_CYTOSOLIC_RIBOSOME
Species: Mus musculus
Database: MSigDB 2026.2.Mm, GO cellular component
Description: cytosolic ribosome
Exact source: GO:0022626

Members (119):
- Rpl22 (ribosomal protein L22)
- Rps4x (ribosomal protein S4, X-linked)
- Rpl11 (ribosomal protein L11)
- Rpl23a (ribosomal protein L23A)
- Zcchc17 (zinc finger, CCHC domain containing 17)
- Rplp0 (ribosomal protein lateral stalk subunit P0)
- Rpl37a (ribosomal protein L37a)
- Rpl4 (ribosomal protein L4)
- Rpl7a (ribosomal protein L7A)
- Rps13 (ribosomal protein S13)
- Gm6525 (predicted pseudogene 6525)
- Rpl39l (ribosomal protein L39-like)
- Ascc2 (activating signal cointegrator 1 complex subunit 2)
- Rps21 (ribosomal protein S21)
- Rps14 (ribosomal protein S14)
- Rpl15 (ribosomal protein L15)
- Rps6 (ribosomal protein S6)
- Rplp1rt (ribosomal protein lateral stalk subunit P1, retrotransposed)
- Rpl21 (ribosomal protein L21)
- Rps9 (ribosomal protein S9)
- Rps25 (ribosomal protein S25)
- Eef1a1 (eukaryotic translation elongation factor 1 alpha 1)
- Rpl26 (ribosomal protein L26)
- Rps23 (ribosomal protein S23)
- Rps16 (ribosomal protein S16)
- Rpl29 (ribosomal protein L29)
- Rpl24 (ribosomal protein L24)
- Rpl32 (ribosomal protein L32)
- Rps5 (ribosomal protein S5)
- Isg15 (ISG15 ubiquitin-like modifier)
- Rpl23 (ribosomal protein L23)
- Rpl35a (ribosomal protein L35A)
- Rpl35 (ribosomal protein L35)
- Rpl6 (ribosomal protein L6)
- Uba52 (ubiquitin A-52 residue ribosomal protein fusion product 1)
- Rpl37 (ribosomal protein L37)
- Rps18 (ribosomal protein S18)
- Rpl32-ps1 (ribosomal protein L32, pseudogene 1)
- Rps29 (ribosomal protein S29)
- Rpl17 (ribosomal protein L17)
- Rpsa (ribosomal protein SA)
- Rpl19 (ribosomal protein L19)
- Rps17 (ribosomal protein S17)
- Rpl38 (ribosomal protein L38)
- Rpl34 (ribosomal protein L34)
- Rpl36a (ribosomal protein L36A)
- Rplp2 (ribosomal protein lateral stalk subunit P2)
- Rps7 (ribosomal protein S7)
- Rpl18a (ribosomal protein L18A)
- Rpl12 (ribosomal protein L12)
- Rpl7 (ribosomal protein L7)
- Rpl5 (ribosomal protein L5)
- Rpl10 (ribosomal protein L10)
- Rps19 (ribosomal protein S19)
- Apod (apolipoprotein D)
- Hbs1l (Hbs1-like (S. cerevisiae))
- Rps24 (ribosomal protein S24)
- Fau (FAU ubiquitin like and ribosomal protein S30 fusion)
- Zfp598 (zinc finger protein 598)
- Rps15 (ribosomal protein S15)
- Rpl3l (ribosomal protein L3-like)
- Rps27a (ribosomal protein S27A)
- Rps8 (ribosomal protein S8)
- Riok3 (RIO kinase 3)
- Rps12 (ribosomal protein S12)
- Rps20 (ribosomal protein S20)
- Rps2 (ribosomal protein S2)
- Gspt1 (G1 to S phase transition 1)
- Rps11 (ribosomal protein S11)
- Rnf14 (ring finger protein 14)
- Rpl10l (ribosomal protein L10-like)
- Etf1 (eukaryotic translation termination factor 1)
- Rpl3 (ribosomal protein L3)
- Rpl31 (ribosomal protein L31)
- Larp4 (La ribonucleoprotein 4)
- Ascc3 (activating signal cointegrator 1 complex subunit 3)
- Abce1 (ATP-binding cassette, sub-family E member 1)
- Rpl14 (ribosomal protein L14)
- Rpl39 (ribosomal protein L39)
- Rpl28 (ribosomal protein L28)
- Rpl27rt (ribosomal protein L29, retrotransposed)
- Rps3a1 (ribosomal protein S3A1)
- Gm6133 (predicted gene 6133)
- Rpl7l1 (ribosomal protein L7-like 1)
- Rpl13a (ribosomal protein L13A)
- Rnf25 (ring finger protein 25)
- Pelo (pelota mRNA surveillance and ribosome rescue factor)
- Usp10 (ubiquitin specific peptidase 10)
- Nemf (nuclear export mediator factor)
- Eif2ak4 (eukaryotic translation initiation factor 2 alpha kinase 4)
- Ltn1 (listerin E3 ubiquitin protein ligase 1)
- Ubb (ubiquitin B)
- Ddx3x (DEAD box helicase 3, X-linked)
- Rpl13 (ribosomal protein L13)
- Rpl30 (ribosomal protein L30)
- Dhx29 (DExH-box helicase 29)
- Rpl18 (ribosomal protein L18)
- Ubc (ubiquitin C)
- Rpl9 (ribosomal protein L9)
- Rps3 (ribosomal protein S3)
- Gcn1 (GCN1 activator of EIF2AK4)
- Rps27l (ribosomal protein S27-like)
- Rps26 (ribosomal protein S26)
- Mrpl23 (mitochondrial ribosomal protein L23)
- Repin1 (replication initiator 1)
- Rnf10 (ring finger protein 10)
- Rpl27a (ribosomal protein L27A)
- Rpl41 (ribosomal protein L41)
- Rpl27 (ribosomal protein L27)
- Rpl10a (ribosomal protein L10A)
- Rpl8 (ribosomal protein L8)
- Ppargc1a (peroxisome proliferative activated receptor, gamma, coactivator 1 alpha)
- Rps27 (ribosomal protein S27)
- Tifab (TRAF-interacting protein with forkhead-associated domain, family member B)
- Rplp1 (ribosomal protein lateral stalk subunit P1)
- Rpl36 (ribosomal protein L36)
- Rps15a (ribosomal protein S15A)
- Rps28 (ribosomal protein S28)
- Rps10 (ribosomal protein S10)
